# snare complex

Organism: Homo sapiens
Source: Harmonizome dataset COMPARTMENTS Curated Protein Localization Evidence Scores
Set type: cellular component
Association: protein-cellular component associations by integrating evidence from manual literature curation
Measurement: association by literature curation

A protein complex involved in membrane fusion; a stable ternary complex consisting of a four-helix bundle, usually formed from one R-SNARE and three Q-SNAREs with an ionic layer sandwiched between hydrophobic layers. One well-characterized example is the neuronal SNARE complex formed of synaptobrevin 2, syntaxin 1a, and SNAP-25. (Gene Ontology, GO_0031201)

Genes (29):
CPLX2, STX6, STX4, VAMP8, SNAP25, SNAP29, STX1A, STX12, STX17, VAMP2, BNIP1, GOSR1, VAMP7, STX16, BET1L, CPLX1, STX5, YKT6, TSNARE1, STX8, STX3, STX7, VTI1A, STX10, VTI1B,
NAPB, NAPA, VAMP4, VAMP3
